Relations of Homo sapiens ZNF702P in curated interaction databases, through Pathway Commons

ZNF702P interacts with KRT40 (IntAct/BioGRID) [PMID 25416956]; VIRMA (BioGRID) [PMID 29507755].